Organism: Homo sapiens
Source: Harmonizome dataset GO Biological Process Annotations
Set type: biological process
Association: gene-biological process associations from curated gene annotations
Measurement: association by literature curation

Genes (7):
- AGTR2 (angiotensin II receptor type 2)
- AKT1 (AKT serine/threonine kinase 1)
- AKT2 (AKT serine/threonine kinase 2)
- CYP4F2 (cytochrome P450 family 4 subfamily F member 2)
- IRS2 (insulin receptor substrate 2)
- PLA2R1 (phospholipase A2 receptor 1)
- THBS1 (thrombospondin 1)

Gene list: negative regulation of fatty acid transport
Any process that stops, prevents, or reduces the frequency, rate or extent of fatty acid transport. (Gene Ontology, GO_2000192)
Link: http://amigo.geneontology.org/amigo/term/GO:2000192
